Relations of Homo sapiens RPL6P1 in curated interaction databases, through Pathway Commons

RPL6P1 interacts with TAF1D (BioGRID) [PMID 19615732]; USP8 (BioGRID) [PMID 19615732].